# TFAP2A (part 2 of 2)

Organism: Homo sapiens
Source: Harmonizome dataset JASPAR Predicted Transcription Factor Targets
Set type: transcription factor
Association: target gene-transcription factor associations predicted using known transcription factor binding site motifs
Measurement: association by computational motif search

transcription factor AP-2 alpha (activating enhancer binding protein 2 alpha). The protein encoded by this gene is a transcription factor that binds the consensus sequence 5'-GCCNNNGGC-3'. The encoded protein functions as either a homodimer or as a heterodimer with similar family members. This protein activates the transcription of some genes while inhibiting the transcription of others. Defects in this gene are a cause of branchiooculofacial syndrome (BOFS). Three transcript variants encoding different isoforms have been found for this gene.[provided by RefSeq, Dec 2009] (NCBI Entrez Gene Database, 7020)

Genes, continued:
PTPRN2 FAM217A VSTM2L UOX GAREM2 RBM19 NEU1 LAMB3 CDCA4 LY6H RBMY1D LARGE1 TRIM40 CAPRIN2 SAMD1 KCNJ11 POU4F3 NHERF2 GPBP1L1 GRM8 DPY19L3 USP44 CYB5R3 MAPK1IP1L DDT
AGRN IFT74 STAT4 RESF1 PIEZO2 PNPLA5 NFAM1 GNL1 RBBP8 BTBD18 TRAPPC3 BACH1 SLC25A26 CORO2B HNF1B NR2F2 SPAG7 TAS1R1 MXD4 RAC3 TMEM184B PRPH HOMER3 ATRAID IFT140
DUX4L8 CNIH2 ZNF623 SLC25A29 IRX3 FRS3 FOSL2 GANAB HSPBAP1 LRRC27 MAGEA4 SLC32A1 LPAR2 ITGB3 RREB1 SYCE3 HDAC10 PDE4A MYL12B FKSG29 RPS25 NSMF RANBP1 LIMK1 PAX2
SNORA5A STAC2 SLC7A5 FRMD6 ITGA2 FANCC PLD6 CTAG2 LRFN2 ZNF496 MTFR1L SORBS3 RASSF6 RFLNB SCCPDH INSM1 TMEM190 TRAPPC6A SCYL2 ACE MAPRE2 IDH3A MRPL40 PACRG CTDNEP1
RSPH14 USP24 NARS1 RASAL2 TLX2 REEP6 HHEX RAMP3 SNX25 ZMIZ2 SARAF OPLAH ORC6 SMAD7 PPP2R5C GNAS-AS1 SNORD59B SUV39H2 HDAC4 ING1 BHLHE41 TUBGCP2 PLA2G4B LZIC RUBCN
TNFSF9 LPIN2 S100A10 CST1 MSL2 ALS2CL RSPH6A CABP2 KIF4A TSHZ2 KCNJ4 TGM3 CORO1A LSP1 ST6GAL2 TCERG1L POLR2J UNC79 RFPL2 A1CF MIR141 PGGT1B DUX4L6 LOC150776 SLC36A2
FBN2 TAB2 GDF1 PRDM13 CBS ANTXRL MIR1266 MARK2 RTL4 FAM177B IL18BP CDH16 BID ELOB SCARA3 CELF2 KCNJ5 NISCH MAP1B SETBP1 SAMD5 KLK8 CES3 ZNF576 TREX1
NSD2 FAM138C PHGR1 ZNF407 KCTD14 CD248 NOG CNR1 C1QL4 MIR3648-1 ANKRD13C-DT MED20 OXER1 ITM2C PGLYRP3 RPL10 DNAJA4 PRPF40A UBE2I CLK3 PPP1R16A SETD1B SCAMP4 NAPB UBTF
HES6 MYADM MMP16 QTGAL POTEG AGTRAP TUBB2B MIR298 MED12L HPF1 AMPD2 ADAMTSL5 CNN1 OVCH1 SCHIP1 PLEKHO2 LNX2 LRRC20 TUBB4B ETV5 ASRGL1 ATXN7L3 PVRIG ZNRF3 FAM138F
SYCP2 ACP5 CDH5 CFAP157 TXNDC5 ZNF696 MRPL23 ZNF48 SCGB3A1 MBD6 ANP32A ERN1 TEDC1 TPPP TMOD1 CGB7 SLC61A1 MAP2K7 PTPN6 CAMK4 SIK2 ZP4 NMT2 F8 MIR4271
SFRP2 LOC440910 PGGHG PRSS21 PSCA WWTR1 CAPZB OR51A7 PLEKHA4 RPS6KA4 ERCC4 SLC22A3 KAT2B SOX11 MOXD1 MIR1228 ASMTL-AS1 SPINK8 GPT BMF UBL4A B3GAT1 ELP5 SLAMF9 CBX3
TAGLN2 PRSS48 PRICKLE1 ZNF473CR FMN1 GLTPD2 PRKDC CDKN2C HSPG2 CPNE2 PPFIA3 OTUB1 LGALS7B ZNF581 SLC35H1 PLXND1 SERF2 SPACA5 TIMM23 MIR129-2 KCNB2 PMM2 RASGEF1C ANKRD30BP2 UHRF1
PRSS36 SSH3 CDK5R1 CDKN1C AIRE MAPK8IP2 TBC1D8 CHST3 PRTN3 GREB1L IPO11 IRF7 MIR1260B ZBTB12 EPHB4 RYK FAM197Y2 PLCD1 CUX1 CYSRT1 ALOX5 MAP4K5 BTG4 LKAAEAR1 NLRP4
KLF4 PCDHGA8 GYS1 UMODL1 SGTA SLC26A10P LY6E CD55 NABP2 HMGB3 MOSPD1 RBMY1E ABTB1 CYP4F8 JDP2 DUX4L4 LAMTOR2 RNF157 FAM138E PRADC1 ORAI3 OTX1 EP300 LOC339807 GPC3
AGPAT3 FAM135B BAIAP3 BICD2 BMI1 DOCK9 LY75-CD302 PCGF3 DDX27 RTN4RL1 JMJD8 AVPR2 ATP5ME MIR548W RARRES1 PSMG2 KRTAP10-10 LOC400548 FBXW5 PALS2 KCNQ1OT1 CDK5 KCTD1 CAPN15 PCOLCE
GABRR3 RNF145 ANAPC11 MAMLD1 NDUFS2 LSS STRA13 MAFB SV2C BPY2C GJB6 CCNY DRD2 CLDN2 DUX4L7 RNF40 ADCY1 EVX1 SLC5A9 KAT6A WNT7B SRSF2 H2AX MEGF8 AIF1L
KMT2E ATP5PF IL33 ATP6V1G2-DDX39B SLC7A10 BEGAIN HGFAC CTAG1B NPAS4 PIP5K1B FBXO6 TNFRSF6B PRXL2B SOCS4 MAFK WDFY3 RPS16 STX16-NPEPL1 TRIM56 ACOX2 STAR CACNA2D2 GPRIN2 PRCD MIR493
SCN4B STC2 EIF4E3 ADORA2A NME2 C1QTNF1 PALM2AKAP2 ALDH3B1 GPRC5A SERPINA13P TMEM250 MFGE8 LINC00323 NKAIN3 OXA1L WEE1 IGFBP6 UQCR11 EPS8L1 APP TMC6 TNK2 GNG13 ARAP1 PFKM
SIGIRR LRCH4 MAFG KYAT1 C11orf68 SMS WRAP53 TRPC4AP CROCCP3 MMP23A GPS2 SPEM1 LOC401242 NFX1 RET AP2A2 DNAJC16 LEF1 LRRC8A FGFR2 PPOX ALG5 IRF2BP2 TMEM40 INSYN2A
TIAM1 C10orf105 MIR196B USF2 INHBB TDRD10 SNORD115-44 NTSR1 SUN1 EEF1A2 H19 FLJ22184 ZDHHC8 RCC2 RARA RGR ALDH3A2 TTC12 ADRB1 NUGGC RNF4 STOML2 ZNF778 GPS1 SLC39A3
GRHL1 ZBTB14 EVI5L SNORD115-12 PPP1R7 TESMIN NIPSNAP2 LITAF TEN1-CDK3 PRRG3 BRK1 CHTOP ICOSLG RBSN DBI HCP5 CA5A SH2B2 COG1 EML3 SPHK1 SYT15 SPIRE1 FAHD1 FGF9
ANKRD13D NICOL1 CXorf49B H2BC11 MIR497 LOXHD1 PRDM14 NR2F6 URB1 WASHC2A SAFB IL17RC AIFM1 CCND2 XAGE3 SLC16A6 PENK GNAQ KCNT1 MIR3944 NEK6 TAFA5 FDX2 RASSF8 DHRS9
PDE9A RBM38 RFPL1S ZNF467 ANKRD16 CDH23 SLC12A2 FREY1 LINC00299 PI4KAP1 SSBP3 HNRNPA3P1 RAB1B GPC1 ACSS2 RTBDN OLAH DDX51 GCNT3 DALRD3 PIGQ TGIF2-RAB5IF ADNP2 RNF39 NLGN1
BCL2L11 TBC1D22A CACNA1H ZSCAN9 TTC16 PTAR1 SSTR5 RASGRP2 DNAH1 CHST15 ANKRD27 HBM SH2D3C FNDC3B MED13L PORCN LMX1A ADRA1A FOXN4 OBSCN PCGF2 CPT1C ASNS PTPA SFXN3
CLDN14 KCND3 CCNF AKIP1 ERAS SIVA1 TNFAIP1 PPM1M PIERCE1 NPAS3 DNAJC22 DMRTA2 MYMK SLC39A11 BAZ1B NGEF SNORD50A SNX29P2 TUSC3 ATXN7 ULBP3 AP3S1 ATF4 TTTY20 ARHGEF16
STRN4 TMEM132E GLIPR2 CD207 BICDL2 DYRK1A ZNF205 SLC75A1 PCDH1 UBE2Q2 DCTN3 GMPPB ARHGAP45 IFT25 NTN3 NFU1 ARF1 STBD1 HDIP1 LRRC24 TEAD3 SRCIN1 SLC12A4 ASB16 HS6ST3
BIRC7 LOC100129148 SMTNL1 BTBD6 EPS15L1 MTRNR2L8 TDH CORO1B CCDC34 EPB41 PODXL TIRAP TP53TG1 LETM1 COL28A1 OSBPL2 PRKCA AMH TMEM39B RANBP9 C19orf73 EIF3K RSPO4 CTXN1 NACC2
KCNH2 SNORD116-7 TRIP10 PARP16 TADA2B CSH1 TOX2 NEO1 RBBP7 UBP1 CYP2D6 KIAA0040 PPP1R1B SEMA4F SAMD4B SLC9A7 PSD3 EGR3 SOX12 MPDU1 PYROXD2 PTBP1 PACRGL MIR3176 ACOX3
ZNF362 WNK3 HNRNPF ALPP CREBBP NTMT1 CAMK2N1 HEBP2 HAPLN1 APOC1 LOC100289473 SKI MACIR VGLL2 RECQL4 FANCI HNRNPA2B1 ABCA2 PPIAL4F ASB1 AK3 LIMS2 FANCB CHMP1A SMIM29
HIVEP1 SUSD4 HAPLN4 B3GAT3 MATCAP1 MIRLET7B S100A5 PTGS1 NEK8 AGPAT2 CCDC148 MILR1 HOXA5 NCOA7 THOC6 LRP3 ACTR5 IL11RA CCDC33 AJM1 NBPF14 WDR81 PTCHD1 MIR3128 CENPS
SLC6A10P SEMA3G HERC3 PRRT3 FAM20C LOC100130872 GLI3 C9orf72 TM4SF4 DCUN1D4 PLPP7 BBC3 ZXDC NOL4L TOP2A SUFU FSTL3 FGF12 NRARP TLCD2 LGR4 MTHFS KREMEN2 CPLX1 GPSM1
MIR320C1 OR2T6 DDN PRDX6 NOTUM EIF4G2 LOC113230 MINDY1 SLC25A28 ELAVL2 KCNQ1 GFRA1 PARD6B CORO7 ADO B4GALT6 PAH PART1 FAM20A PRODH SIK1 FASTK GMPS ZFP91 KCNC1
INCA1 RAB2B PDXK RENBP LRPAP1 SLC12A5 MMP17 PLCB3 GPR160 JAG2 IGSF9B ZACN EMD FXYD1 HP1BP3 WNT5B SLC43A2 ZSCAN22 COA8 ZNF488 CAMSAP2 SCG2 FXYD5 SRM NUP210
IMP3 HLA-DRB6 B4GALT2 TSPAN17 EHBP1 CBFB SEMA7A GAREM1 ARHGAP42 KLF11 GPRC5C SLC6A6 ZIC2 PSAT1 UBALD1 GRAMD2A FMNL3 AKT1S1 DIO3OS FHL1 SYN2 RAP1GAP2 H2BC5 PNMA3 RBMY1J
TSPY3 C1QTNF9B MAOA STK40 QDPR LINC02897 H4C1 JPH3 YIPF3 VAX2 LTF TNFRSF1B CMIP CCDC85A PPP1R26 ZNF367 KHK PXK BEST3 RORC FUZ NIPAL3 RBMY1B SLC24A3 OR8H3
USP16 LOC643406 METRN KCNQ4 PRRC2A PACS1 RBMY1A3P LMTK1 LHX4 HTT TRPM5 SLC19A1 LOX EGLN2 ZNF444 MAP1S ARV1 C2CD2 PYY TMEM132D CALM1 ZNF768 GADD45B SAPCD2 PSG4
TSSK1B MIR3684 GNL3 TBC1D3C CNOT8 TBC1D14 HLA-DQB2 MEIS2 UGP2 CHPF CISD1 ANXA4 NKAIN4 CHRNA7 CBLN1 GTPBP3 DEPDC4 NOL4 TBR1 HMX2 AIFM3 IL17D PRKD2 DUSP6 CYP21A2
COL9A3 LRAT VPS9D1 PSMD13 HSFX2 CLIP2 CYP3A4 BEND3 CHD7 MGC12916 FAAP20 BCL6 FNDC8 SSH1 PATZ1 PEDS1-UBE2V1 SLC4A1 TJP2 DUSP10 BRD7 ZFPM1 MYO1C PPIAL4D UXS1 TEX56P
DKKL1 CSNK2A2 CHIA MOCS1 GABARAP SENP1 DUSP14 GPANK1 FBXW7 PPDPF DPYSL4 UCKL1 ZFPM2 LAMA5 KCNIP4 RASD1 ENOX1 TLX1NB METTL26 SIPA1 CCDC85C DLG1 RUNX3 NANOS1 DIPK2A
PLIN1 ENO3 MYL6 NADK ALMS1P1 CZIB COMMD5 KRTAP13-1 RP1L1 GCK IGF2BP2 CENPS-CORT DNMT3B SP7 RGS8 FASTKD5 HEY2 PCID2 VASN MT1JP RPL23AP82 DLG5 YY1 TXNRD1 GIT1
MIR181D ZNF606 PLCXD1 NAT14 RITA1 GSTT4 DNAI2 ADGRA1 CLBA1 KIAA2013 LYNX1 RAB39B PCDHGA6 NEURL2 SLC9D1 GSDMD ZNF142 RPS6KA3 GGA1 ZNF621 CLPSL1 PDE7A SVOPL RPS4Y1 ARL13A
FGD5 REG1CP PPARG EBF4 KIT SLC6A8 TMEM74B SLC38A3 CX3CR1 ZNF646 TRIB1 TBX2 SYT3 NPR3 NEU3 ADRM1 TBC1D1 CAMKK1 ZFAND5 PSMA7 PKMYT1 CSF1R SNORA48 CITED1 CBX4
TCEA2 BATF RNF213 PLEKHN1 SMARCD1 GPAT4 CFAP184 SCMH1 GNS PLK5 LTBP4 FBXL13 NAT9 TTLL10 SAXO6 ZNF322 SNX13 DNAJB1 APCDD1 SLC18A3 SOCS6 SNHG28 KCNB1 C2 CHCHD7
UBL7 ATP1A3 CHRD GOLPH3 TMEM44 MAP1LC3B2 BRPF1 LRP5L ZNF514 RETREG2 ENOPH1 RNASET2 RBPMS2 FDXR ALPL HIP1 ZNF140 ZBTB16 CRMP1 RHBDD2 BLVRB TOB1 HCFC2 CTSZ FKBP9
TEDC2 TP73 TMEFF1 NKAIN2 HADH WRN KIAA1614 KIAA0930 C1orf94 HOTAIR SPRED3 C8orf74 TUBA3C DEGS2 APRT MUCL3 ATP6V0C TTC9C MAP4K2 UNC5A UROD MIER2 RAD54B SLC6A3 PTPN12
RGS20 RNASEH2A SH3TC1 ALDH1A3 RIPOR1 MRPL41 STARD13 SBK1 STXBP5 SNORA70D PTPN13 EIF2B3 CDYL FDPSP2 FBXL19 KLHL36 CHI3L1 CRELD1 SH3BP2 ZNF141 CGB8 SLC1A5 ADAMTSL2 MOB2 PKLR
PIGZ NFATC4 MXRA8 FOXF1 LHX9 MIR675 PRRT2 HCLS1 JOSD1 GUCA1A GMPPA NUP62 SCUBE1 HES4 FBLIM1 SNORD115-41 FMC1 MORN1 MCRIP2 SARM1 STIMATE IL17REL CCDC92 TMCC1 CNTFR
TMEM179B TMEM240 POLA2 ATE1 SLIT2 SNHG4 NBL1 TIGD2 BRD9 PRM3 MIR3920 SLC27A3 DLG2 LINC00474 OSR1 LOXL3 ARHGDIG H2BC17 MYRF MAN2A2 EXOC2 MDH2 CTBP2 AFAP1 RRAD
KAT8 PDCD2 LOC100128573 PSMB9 TACC3 SNAP29 ODC1 MIR589 MRPL12 RRP8 DIP2C RPS10 SMAD3 CCNB3 DSG1 LRRC8D MC1R RNASE7 XDH SLC66A1 ATP1B1 PACS2 RPL28 PKN3 SPDYE1
LTBP2 RAB11FIP2 PFAS PXYLP1 STRBP COL22A1 PIAS4 RBMY1F MIR20A GNAS DNAJC14 ADGRV1 B4GALT3 FHOD1 IL38 TLX3 ACOXL FAM131B C1orf174 CENPC ZFAS1 LDLRAD4 CFL2 CTNND2 JMJD7
GRIN2C TMEM185B SLC4A11 NEBL ST7-OT4 SLC4A4 MAPT KRABD3 HR MUL1 FKBP9P1 TBXAS1 FOXJ3 PCDHB19P ARPC5 SMARCA4 ZNF513 EFCAB10 MOB3A MIR3909 MAP3K11 CLEC1A SF1 FGF19 ANKRD12
PGAP2 FZD8 PRKCH MIR548F5 GPIHBP1 INKA2 NPTX1 EEIG1 PPP1R13B CLCN2 MIR194-2 ZBTB7B CPEB4 RIBC2 APC2 CST4 WDR90 PNMT CEP63 CLDN15 PTGDS DDX54 KLF12 NKX2-2 KHNYN
TMEM229B ABCB6 NT5M SIRPA AKR1E2 RFTN1 DOC2A TRAF3 EVA1A KLF16 PASD1 AKR1D1 CPN2 FBXL2 CHD1L ZFP41 ZBTB18 TBC1D16 CASK ALPG TRIO GAA ZBTB7C ACAP3 TRIM8
HAS3 MSLNL SERPINC1 SMC2 PTPN3 TSR1 BCAT2 ASF1A WTAP KBTBD11 LRRC66 R3HDML TST ZIM2 ADRA1D NDUFB10 PPP4R4 SUZ12P1 OR56A5 CATSPERZ POMT1 CENATAC MICALL2 SCARA5 TLE5
WDR83 MZB1 ACTA1 TBX18 LYRM2 MRGPRF INSL4 UNC5B SLC30A2 KCNE5 LRRC36 TNFRSF10C GPRIN1 LPXN ALDOA NRG3 PRDM2 ACVR1 FABP3 FKBP2 CTDSPL NFIB TGIF2 DOK7 EZH2
LIFR GTPBP6 REXO1L2P UFSP1 NCCRP1 MANEAL DCDC2B PIR TUBA3E CDX2 ASPNAT KCNA4 CRIP2 SUSD6 ADGRA3 SLC34A1 TSPY1 TNXA PAQR6 LOC100270804 MARCHF11 RCOR2 SLC66A3 RORA ANKZF1
SLC25A45 MUTYH NXPH4 C2orf68 SOX7 CLTCL1 KIF1A ALLC LINC00114 BOLA2 SNX33 MEIS1 TPSB2 LRP5 ANKRD33B COL11A2 EGFL7 ANKS6 MPRIP ZNF788P PNCK ELF2 LMX1B SAFB2 ULBP1
ATP2B3 PATE4 MAD2L1BP TRIM13 EOLA2 UBXN1 SLBP SLC2A4RG TGFBRAP1 GGN NCF1 ASPHD1 ELOA SH3PXD2A GAL3ST2 SLC24A4 TLCD3A RER1 TRADD NCF1C RASSF7 MLX NALF1 FOXD4L1 SP3
FAM223B ACTN3 TYMP ATP2B2 RIMBP3 RRM2 KLHDC7B FOXK1 RBMY1A1 CDC42EP4 GPRC5D RGMA IRX1 UBE2E3 DIPK1B GNAO1 GPHRB MIR4301 CD151 ZNF764 ZNF512B NAA20 ZCCHC14 IGF2BP1 LIMD2
HRH3 PHPT1 IL27RA CACNA2D3 NALF2 PSD2 STUB1 TSC2 SLK NFKBIL1 RNF208 SLC22A2 KRT74 SYT14 IL4I1 CCNK RPP25 NEURL4 ACTG1 CCNDBP1 DIS3L2 GPR50 JUND TCF15 DMD
RIN3 MIR208A STXBP3 ODAM ZG16 JUNB ERBB2 WNT9A CABIN1 MDK RPL38 PAGE2 ZNF257 FBXO7 UBXN2A PDE8B IRS2 LOC100132215 AP1S3 FXYD3 SLC25A34 ARHGEF10 NUDT2 ODF2 FARS2
LOC100288123 TBC1D29P RFNG HEPHL1 ACTG2 TSNAXIP1 KIF26B LOC441454 TBC1D9B DIPK1C BAG6 INHA VPS52 IRX4 NECTIN2 PIGS MYO7A SAMD11 SNORA17A DPYSL2 MBD1 ATP6V1C2 SUMO3 WFDC3 TRAPPC5
FAM78A TCF3 ZNF664 RBP5 CLU SLC25A42 CPTP UQCRH EIF4G3 SLC22A23 CLOCK PFKP KDM4B ZFP57 CRACR2A FBXO2 CBX2 KCNN4 TPPP3 CES2 NTRK3 LOC93622 LOC100132891 SCNN1D RAB11FIP4
CACNA1I MSANTD1 EPHA4 NDUFA13 MAN2B1 DCUN1D1 TEX19 NKX6-1 NCKIPSD SMARCD3 ISM1 BCCIP MED21 SNORD115-5 REEP4 FERMT2 FOXN3 KRT7 NTF4 LOC100288570 SACK1B PRKCE TNK1 OSTM1 RHOV
CA7 MPV17L2 CRB2 IFNAR2 OSBPL5 IRX2-DT LTAP1 OTOP2 ABL1 LRRC75B HAGHL CUTA EFHD1 SPATA2 LHX2 DCLRE1A PHF24 TMEM187 MERTK TMEM125 GRHL3 MGC27382 SNORD115-10 SH3GL1 ZNF708
TNNI3 NAB1 CHD5 LINC00596 GCNT2 HGH1 SUPT16H NLRC4 GAPDH FBXL16 ILDR2 ASPA RNF182 C9orf163 CMTM2 H3-3A BCL3 MIR92A1 RAB40B INPP5D TEX30 PRR35 KRTAP3-2 DENND3 ALDH2
PYCR3 LINC00479 MGAT3 WDR27 TBL1XR1 CCDC154 KCNC4 MIR19A PRKAG1 LRRC38 DVL1 LOC642236 TEN1 FKBP10 PHRF1 SNORD30 CERCAM ADRA2B ESR1 SEZ6L2 USP9X DCXR SLC52A2 ARL6IP4 GPER1
CEP55 WDR26 TMEM63B HELZ2 CDHR1 IFRD2 RNF167 DCTN1 TAF5L CSDC2 PPP3CA GDF10 MIR3653 TCAF1 GAS1 RNF44 RBPMS AURKA RAB26 USH1G HOATZ SNORD116-5 SSX6P GNPTG RNF170
RUFY4 HECA USP12 TPSD1 IGF1R NOVA2 IRX6 LOC100130700 MIDN SACK1H PLEKHG4 VSTM2B CNOT12 TMEM132A CTU2 PLEKHG5 BHLHE23 SLITRK3 SNAPC4 NR0B2 GNAZ CORO7-PAM16 CDH15 CASKIN2 MYH15
PHF21B DKK3 PHF12 ID3 MAGEA2 RPS6KL1 TMEM52 CPNE7 PIGV HOXB7 SCUBE3 FZD7 ECEL1 GPR68 TRIM33 CASP1 ARFGEF2 WNT9B INAFM1 INSYN1 ZNF236 ERBB4 WNT4 KCTD6 B3GALT6
SNORD115-29 CSK INPPL1 SCAF1

Link: http://www.ncbi.nlm.nih.gov/gene/7020
